# ednra

Organism: Homo sapiens
Source: Harmonizome dataset GeneRIF Biological Term Annotations
Set type: biological term
Association: gene-biological term associations from literature-supported statements describing functions of genes
Measurement: association by literature curation

endothelin receptor type A. This gene encodes the receptor for endothelin-1, a peptide that plays a role in potent and long-lasting vasoconstriction. This receptor associates with guanine-nucleotide-binding (G) proteins, and this coupling activates a phosphatidylinositol-calcium second messenger system. Polymorphisms in this gene have been linked to migraine headache resistance. Alternative splicing results in multiple transcript variants. [provided by RefSeq, Oct 2009] (NCBI Entrez Gene Database, 1909)

Genes (5):
- APOE (apolipoprotein E)
- EDN1 (endothelin 1)
- EDNRA (endothelin receptor type A)
- EDNRB (endothelin receptor type B)
- EGF (epidermal growth factor)
